Organism: Mus musculus
Source: Gene Ontology annotations
Aspect: biological process
Evidence codes: IEA electronic annotation; IMP mutant phenotype; ISO sequence orthology

Genes annotated directly (4):
- Cryab (crystallin, alpha B): involved in, IEA; ISO
- Mapt (microtubule-associated protein tau): acts upstream of or within, IMP (negatively regulates intracellular transport) PMID:16536727
- Map1b (microtubule-associated protein 1B): acts upstream of or within, IMP (negatively regulates intracellular transport) PMID:16536727
- Cryaa (crystallin, alpha A): involved in, IEA; ISO

Further genes annotated to more specific terms (53):
Snx12 Sirt6 Ddx39a Mtmr4 Adipoq Pln Arfip1 Chp1 Angpt1 Arhgap1 Sar1a Nfkbia Ufm1 Hrc Hdac3 Akap1 Cabp1 Cd36 Rangap1 Cnih2 Sumo1 Mrln Sp100 Apod Mdfic
Pkia Snx3 Hnf4a Ywhae Arhgap8 Insig1 Abca2 Ei24 Aldh7a1 Fermt1 Tpr Pcsk9 Bard1 Txn1 Vps35 Nup153 Nf1 Pkig Ywhab Rab23 Ranbp2 Cdk5 Gbp4 Rbm10 Csprs
Fam76b Park7 Tgs1

GO term: negative regulation of intracellular transport
Any process that stops, prevents, or reduces the frequency, rate or extent of the directed movement of substances within cells.
Identifier: GO:0032387
Synonyms: down regulation of intracellular transport; down-regulation of intracellular transport; downregulation of intracellular transport
Parent terms: is a regulation of intracellular transport; is a negative regulation of cellular process; is a negative regulation of transport
Regulates: negatively regulates intracellular transport
Child terms with annotated genes: negative regulation of intracellular lipid transport (2); negative regulation of nucleocytoplasmic transport (36); negative regulation of intracellular protein transport (33); negative regulation of cargo loading into COPII-coated vesicle (2); negative regulation of vesicle transport along microtubule (1); negative regulation of calcium ion import into sarcoplasmic reticulum (3); negative regulation of vacuolar transport (1); negative regulation of retrograde transport, endosome to Golgi (1); negative regulation of early endosome to late endosome transport (2); negative regulation of endocytic recycling (4)
